# Ceroid lipofuscinosis neuronal 7

Organism: Homo sapiens
Source: Enrichr library Rare Diseases GeneRIF ARCHS4 Predictions
Set type: genes associated with a disease
Resource: https://www.ncbi.nlm.nih.gov/gene/about-generif

Genes (200):
TMEM127, NAGLU, TPRA1, SLC37A2, CMKLR1, UAP1L1, GAS7, HCK, ARRB2, RNASE1, PILRA, ACP2, ENG, PLAUR, AP5Z1, ITGAM, ARAP1, SIRPA, KIAA0930, SLC43A2, TCIRG1, ADGRE2, NCF4, HK3, RAB7B,
P2RX4, RP11-295K3.1, ADAP2, KCNK13, LILRB4, TOM1, CORO7, LILRB2, RASSF4, RPS6KA1, HM13, PIK3R5, CCR5, TPCN1, CPVL, CD86, ABR, AIF1, CXCL16, C1QC, FTH1, MGAT1, PRSS36, IRF5, FAM20C,
GAA, AP5B1, GNS, TLR2, ABCD1, GPNMB, MAP3K11, TYROBP, IFI30, AOAH, ARSA, CD68, NPC2, FTL, RAB20, SEMA6B, AMDHD2, SLC15A3, CCR1, PLEKHO2, PPM1M, SLC2A6, SPI1, PKD2L1, HEXA,
TNFRSF1B, CYTH4, NCKAP1L, LILRB5, RAB5C, TMEM51, CST3, PNPLA6, NINJ1, PRKCD, NUCB1, STAB1, CTSZ, USF2, GPX1, LRRC25, CAPG, AP1B1, DPP7, FOLR2, ARL8A, ATP6V0C, HEXB, C5AR1, PLEKHM2,
MCOLN1, CYBB, CD14, NRROS, LAMP1, GM2A, FCGRT, CSF1R, UNC93B1, THEMIS2, HMOX1, ATP6AP1, TNFRSF14, LHFPL2, TNFSF13, FERMT3, PLXND1, OSCAR, MAFB, GNAI2, PLA2G7, GRINA, ATP6V0D1, ACP5, C3AR1,
AMPD3, LGALS9, TBXAS1, RNF130, NR1H3, VAC14, SIGLEC1, FPR3, MAN2B1, PLCB2, MYO9B, FUCA1, ATP6V1B2, TWF2, METRNL, ASAH1, GHDC, MS4A7, MMP9, CTSS, DAGLA, SGSH, FCER1G, PSAP, RIN3,
CTSA, CEBPB, TRPM2, NAGK, CD84, STXBP2, CAMK1, ADA2, CTSD, C1QA, KCNAB2, CTSB, WDR81, SLCO2B1, ABHD12, GAK, SLC26A11, OGFR, WBP2, NPL, SLC49A3, IL17RA, LAPTM5, VSIG4, GRN,
GPR84, SIGLEC9, CD4, CYB561A3, CYP27A1, EMILIN2, CLCN7, CD163, TYMP, HLA-DRB1, IFNGR2, CYBA, PLD3, SPHK1, SLC8B1, CREG1, TREM2, LILRA6, CTSL, LGMN, SLAMF8, CHST11, ITGAX, RNH1, APOBR
